positive regulation of cellular response to drug
Candida albicans SC5314, Gene Ontology annotations

Any process that activates or increases the frequency, rate or extent of cellular response to drug.

Identifier: GO:2001040
Parent terms: is a positive regulation of cellular process; is a positive regulation of response to drug; is a regulation of cellular response to drug
Regulates: positively regulates cellular response to xenobiotic stimulus
Aspect: biological process
Evidence codes: IMP mutant phenotype

Genes annotated directly (1):
- MRR2 (Mrr2p): acts upstream of or within, IMP PMID:23844834
